Disease: Precocious Puberty
Species: Homo sapiens
Database: Rat Genome Database disease ontology annotations
Description: Development of SEXUAL MATURATION in boys and girls at a chronological age that is 2.5 standard deviations below the mean age at onset of PUBERTY in the population. This early maturation of the hypothalamic-pituitary-gonadal axis results in sexual precocity, elevated serum levels of GONADOTROPINS and GONADAL STEROID HORMONES such as ESTRADIOL and TESTOSTERONE.
Identifier: DOID:9007284
Parent terms: is a gonadal disease
Child terms with annotated genes: spondyloepimetaphyseal dysplasia, Pakistani type (1); familial male-limited precocious puberty (3); central precocious puberty (3)
Evidence codes: EXP inferred from experiment; IAGP association of genotype and phenotype

Genes annotated directly (57):
- AIRE (autoimmune regulator): IAGP from ClinVar PMID:18682433
- APC (APC regulator of Wnt signaling pathway): IAGP from ClinVar PMID:10713886; IAGP from ClinVar PMID:1316610
- BLM (BLM RecQ like helicase): IAGP from ClinVar PMID:25741868
- BRAF (B-Raf proto-oncogene, serine/threonine kinase): IAGP from ClinVar PMID:17551924
- CBL (Cbl proto-oncogene): IAGP from ClinVar PMID:25741868
- CDON (cell adhesion associated, oncogene regulated): IAGP from ClinVar PMID:28492532
- CTNNB1 (catenin beta 1): IAGP from ClinVar PMID:25741868
- CUBN (cubilin): IAGP from ClinVar PMID:25741868
- CYP21A2 (cytochrome P450 family 21 subfamily A member 2): IAGP from ClinVar PMID:25741868
- DNAJB6 (DnaJ heat shock protein family (Hsp40) member B6): IAGP from ClinVar PMID:25741868
- DSP (desmoplakin): IAGP from ClinVar PMID:25741868
- EHMT1 (euchromatic histone lysine methyltransferase 1): IAGP from ClinVar PMID:25741868
- FBN1 (fibrillin 1): IAGP from ClinVar PMID:24033266
- GHSR (growth hormone secretagogue receptor): IAGP from ClinVar PMID:14715843
- GJB2 (gap junction protein beta 2): IAGP from ClinVar PMID:10376574
- GNAS (GNAS complex locus): EXP from CTD PMID:1594625
- GNRH1 (gonadotropin releasing hormone 1): EXP from CTD PMID:18345393
- GUCY2D (guanylate cyclase 2D, retinal): IAGP from ClinVar PMID:10951519
- IGF1 (insulin like growth factor 1): EXP from CTD PMID:21402727
- KCNQ2 (potassium voltage-gated channel subfamily Q member 2): IAGP from ClinVar PMID:25741868
- KCNQ3 (potassium voltage-gated channel subfamily Q member 3): IAGP from ClinVar PMID:28492532
- KCNT1 (potassium sodium-activated channel subfamily T member 1): IAGP from ClinVar PMID:28492532
- KISS1R (KISS1 receptor): EXP from CTD
- KMT2B (lysine methyltransferase 2B): IAGP from ClinVar PMID:25741868
- LHB (luteinizing hormone subunit beta): EXP from CTD PMID:18345393
- LRSAM1 (leucine rich repeat and sterile alpha motif containing 1): IAGP from ClinVar PMID:25741868
- MAGEL2 (MAGE family member L2): IAGP from ClinVar PMID:25473036
- MED12 (mediator complex subunit 12): IAGP from ClinVar PMID:25741868
- MKRN3 (makorin ring finger protein 3): EXP from CTD PMID:23738509; IAGP from ClinVar PMID:25741868
- MPO (myeloperoxidase): IAGP from ClinVar PMID:15108282
- MT-CO1 (mitochondrially encoded cytochrome c oxidase I): IAGP from ClinVar PMID:15647368
- MYO1E (myosin IE): IAGP from ClinVar PMID:28492532
- NF1 (neurofibromin 1): IAGP from ClinVar PMID:10712197
- NFIX (nuclear factor I X): IAGP from ClinVar PMID:25741868
- NLRP12 (NLR family pyrin domain containing 12): IAGP from ClinVar PMID:28492532
- NLRP3 (NLR family pyrin domain containing 3): IAGP from ClinVar PMID:11687797
- NOD2 (nucleotide binding oligomerization domain containing 2): IAGP from ClinVar PMID:11385576
- NSD1 (nuclear receptor binding SET domain protein 1): IAGP from ClinVar PMID:12464997
- PALB2 (partner and localizer of BRCA2): IAGP from ClinVar PMID:17200668
- PHF8 (PHD finger protein 8): IAGP from ClinVar PMID:25741868
- POLG (DNA polymerase gamma, catalytic subunit): IAGP from ClinVar PMID:25741868
- POMT2 (protein O-mannosyltransferase 2): IAGP from ClinVar PMID:28492532
- PRKAR1A (protein kinase cAMP-dependent type I regulatory subunit alpha): IAGP from ClinVar PMID:11115848
- PSMD12 (proteasome 26S subunit, non-ATPase 12): IAGP from ClinVar PMID:25741868
- PTGS2 (prostaglandin-endoperoxide synthase 2): EXP from CTD PMID:21402727
- SCN11A (sodium voltage-gated channel alpha subunit 11): IAGP from ClinVar PMID:16199547
- SCN4A (sodium voltage-gated channel alpha subunit 4): IAGP from ClinVar PMID:1310898
- SCN8A (sodium voltage-gated channel alpha subunit 8): IAGP from ClinVar PMID:25741868
- SETD5 (SET domain containing 5): IAGP from ClinVar PMID:25741868
- SPATA7 (spermatogenesis associated 7): IAGP from ClinVar PMID:25741868
- SPG11 (SPG11 vesicle trafficking associated, spatacsin): IAGP from ClinVar PMID:18079167
- STK11 (serine/threonine kinase 11): IAGP from ClinVar PMID:25741868
- TBL1XR1 (TBL1X/Y related 1): IAGP from ClinVar PMID:26769062
- UNC80 (unc-80 subunit of NALCN channel complex): IAGP from ClinVar PMID:25741868
- UPF3B (UPF3B regulator of nonsense mediated mRNA decay): IAGP from ClinVar PMID:16199547
- WDFY3 (WD repeat and FYVE domain containing 3): IAGP from ClinVar PMID:25741868
- WDR45 (WD repeat domain 45): IAGP from ClinVar PMID:23176820

Genes annotated directly: IAGP from ClinVar (9):
- ASH1L (ASH1 like histone lysine methyltransferase)
- ASXL1 (ASXL transcriptional regulator 1)
- SLC17A5 (solute carrier family 17 member 5)
- KMT2A (lysine methyltransferase 2A)
- OFD1 (OFD1 centriole and centriolar satellite protein)
- NPRL3 (NPR3 like, GATOR1 complex subunit)
- LEPR (leptin receptor)
- KDM6A (lysine demethylase 6A)
- PNPLA6 (patatin like domain 6, lysophospholipase)

Further genes annotated to more specific terms (5):
DLK1, INHA, INHBB, LHCGR, PAPSS2
